Pathway: Intra-Golgi and retrograde Golgi-to-ER traffic
Species: Rattus norvegicus
Database: Reactome, Enrichment Map gene sets
Identifier: R-RNO-6811442.1
Note: members projected from human orthologs

Genes (171):
Arfgap3, Pafah1b2, Rab39a, Vps52, Kif2c, Igf2r, Kif4a, Arl1, Bet1l, Rgp1, Rab3gap1, Agpat3, Kif28, Copb1, Arf5, Vti1a, Nbas, Kif1c, Kif18b, Copg2, Bicd1, Dctn5, Dctn6, Snap29, Kif26b,
Stx5, Cyth4, Kifc1, Napb, Dync1i1, Cog6, Kif12, Trip11, Golga1, Cenpe, Dynll2, Vps54, Rab6b, Kdelr2, Arfgap1, Capza3, Stx6, Ykt6, Capzb, Kif15, Gbf1, Kif13b, Tmed3, Kif9, Tmed2,
Copb2, Rab6a, Pafah1b3, Arf3, Racgap1, Bnip1, Bicd2, Cog5, Cope, Kif5b, Gosr1, Klc1, Gcc2, Copg1, Sec22b, Capza1, Kif20a, Arfrp1, Cog8, Stx18, Kdelr3, Kif20b, Kif11, Arfgap2, Tmf1,
Cog4, Cog1, Gosr2, Rab36, Tmed10, Pafah1b1, Rab9b, Alpp, Galnt1, Actr1a, Use1, Tmed9, Kifc2, Copa, Vamp3, Alpi, Kif3a, Vps51, Cog2, Rhobtb3, Kif1a, Rab1b, Rab43, Dynll1, Arf1,
Klc4, Vps53, Cyth1, Dync1li2, Dync1i2, Pla2g4a, Kif6, Klc3, Kif16b, Dctn2, M6pr, Rab3gap2, Kif18a, Kif2b, Tgoln2, Kif21b, Dync1li1, Cog3, Rint1, Arfip2, Golga4, Galnt2, Rab9a, Rab1a, Scoc,
Nsf, Pla2g6, Usp6nl, Napa, Kifap3, Dbndd2, Vamp4, Cyth3, Rab30, Kif23, Napg, Kif3c, Copz2, Kif21a, Dctn4, Kif4b, Stx16, Dctn3l1, Kif19, Rab18, Akp3, Gcc1, Dync1h1, Kif22, Capza2,
Kdelr1, Kif1b, Kif2a, Kif5a, Dctn1, Kif27, Rabepk, Vps45, Copz1, Cyth2, Rab33b, Zw10, Actr10, Klc2, Ric1, Tmed7, Arcn1, Cog7, Kif3b, Arf4, Kif26a
